Organism: Homo sapiens
Source: DisGeNET, curated associations
Class: Mental or Behavioral Dysfunction

Associated genes (115):
- OPRM1 (opioid receptor mu 1): score 0.40; CTD; 1 papers
- DRD2 (dopamine receptor D2): score 0.38; CTD; 1 papers
- CNR1 (cannabinoid receptor 1): score 0.35; CTD; 3 papers
- CHRM2 (cholinergic receptor muscarinic 2): score 0.32; CTD; 1 papers
- OPRD1 (opioid receptor delta 1): score 0.32; CTD; 2 papers
- SLC6A4 (solute carrier family 6 member 4): score 0.32; CTD; 1 papers
- FAAH (fatty acid amide hydrolase): score 0.31; CTD; 2 papers
- NPY (neuropeptide Y): score 0.31; CTD; 1 papers
- SLC22A3 (solute carrier family 22 member 3): score 0.31; CTD; 1 papers
- ADARB2 (adenosine deaminase RNA specific B2 (inactive)): score 0.30; CTD; 1 papers
- ATP1B1 (ATPase Na+/K+ transporting subunit beta 1): score 0.30; CTD; 1 papers
- CDH13 (cadherin 13): score 0.30; CTD; 1 papers
- CFTR (CF transmembrane conductance regulator): score 0.30; CTD; 1 papers
- CHRNA5 (cholinergic receptor nicotinic alpha 5 subunit): score 0.30; CTD; 1 papers
- CYP2D6 (cytochrome P450 family 2 subfamily D member 6 (gene/pseudogene)): score 0.30; CTD; 1 papers
- DDX1 (DEAD-box helicase 1): score 0.30; CTD; 1 papers
- DNAH8 (dynein axonemal heavy chain 8): score 0.30; CTD; 1 papers
- DOCK1 (dedicator of cytokinesis 1): score 0.30; CTD; 1 papers
- DSCAM (DS cell adhesion molecule): score 0.30; CTD; 1 papers
- EHHADH (enoyl-CoA hydratase and 3-hydroxyacyl CoA dehydrogenase): score 0.30; CTD; 1 papers
- ETV6 (ETS variant transcription factor 6): score 0.30; CTD; 1 papers
- FHIT (fragile histidine triad diadenosine triphosphatase): score 0.30; CTD; 1 papers
- GRIA4 (glutamate ionotropic receptor AMPA type subunit 4): score 0.30; CTD; 1 papers
- GRIK2 (glutamate ionotropic receptor kainate type subunit 2): score 0.30; CTD; 1 papers
- GRM5 (glutamate metabotropic receptor 5): score 0.30; CTD; 1 papers
- GRM7 (glutamate metabotropic receptor 7): score 0.30; CTD; 1 papers
- INSR (insulin receptor): score 0.30; CTD; 1 papers
- AFF3 (ALF transcription elongation factor 3): score 0.30; CTD; 1 papers
- ABLIM1 (actin binding LIM protein 1): score 0.30; CTD; 1 papers
- MSRA (methionine sulfoxide reductase A): score 0.30; CTD; 1 papers
- MYO6 (myosin VI): score 0.30; CTD; 1 papers
- NRCAM (neuronal cell adhesion molecule): score 0.30; CTD; 1 papers
- PBX1 (PBX homeobox 1): score 0.30; CTD; 1 papers
- PDE1C (phosphodiesterase 1C): score 0.30; CTD; 1 papers
- PMAIP1 (phorbol-12-myristate-13-acetate-induced protein 1): score 0.30; CTD; 1 papers
- PRKCE (protein kinase C epsilon): score 0.30; CTD; 1 papers
- PRKCH (protein kinase C eta): score 0.30; CTD; 1 papers
- QSOX1 (quiescin sulfhydryl oxidase 1): score 0.30; CTD; 1 papers
- RAD51B (RAD51 paralog B): score 0.30; CTD; 1 papers
- SLC10A2 (solute carrier family 10 member 2): score 0.30; CTD; 1 papers
- EIPR1 (EARP complex and GARP complex interacting protein 1): score 0.30; CTD; 1 papers
- CSRP3 (cysteine and glycine rich protein 3): score 0.30; CTD; 1 papers
- BCAR3 (BCAR3 adaptor protein, NSP family member): score 0.30; CTD; 1 papers
- MKNK1 (MAPK interacting serine/threonine kinase 1): score 0.30; CTD; 1 papers
- PRPF4 (pre-mRNA splicing tri-snRNP complex factor PRPF4): score 0.30; CTD; 1 papers
- PIWIL1 (piwi like RNA-mediated gene silencing 1): score 0.30; CTD; 1 papers
- NRXN3 (neurexin 3): score 0.30; CTD; 1 papers
- AKAP7 (A-kinase anchoring protein 7): score 0.30; CTD; 1 papers
- CXCL14 (C-X-C motif chemokine ligand 14): score 0.30; CTD; 1 papers
- CHD1L (chromodomain helicase DNA binding protein 1 like): score 0.30; CTD; 1 papers
- SLK (STE20 like kinase): score 0.30; CTD; 1 papers
- FARP1 (FERM, ARH/RhoGEF and pleckstrin domain protein 1): score 0.30; CTD; 1 papers
- PATJ (PATJ crumbs cell polarity complex component): score 0.30; CTD; 1 papers
- ABCC4 (ATP binding cassette subfamily C member 4 (PEL blood group)): score 0.30; CTD; 1 papers
- KLF12 (KLF transcription factor 12): score 0.30; CTD; 1 papers
- PLA2R1 (phospholipase A2 receptor 1): score 0.30; CTD; 1 papers
- LIMCH1 (LIM and calponin homology domains 1): score 0.30; CTD; 1 papers
- SAMD4A (sterile alpha motif domain containing 4A): score 0.30; CTD; 1 papers
- XPO6 (exportin 6): score 0.30; CTD; 1 papers
- FKBP15 (FKBP prolyl isomerase family member 15): score 0.30; CTD; 1 papers
- SYNE1 (spectrin repeat containing nuclear envelope protein 1): score 0.30; CTD; 1 papers
- RHBDD3 (rhomboid domain containing 3): score 0.30; CTD; 1 papers
- TIAM2 (TIAM Rac1 associated GEF 2): score 0.30; CTD; 1 papers
- FAM184B (family with sequence similarity 184 member B): score 0.30; CTD; 1 papers
- CTNNA3 (catenin alpha 3): score 0.30; CTD; 1 papers
- CD274 (CD274 molecule): score 0.30; CTD; 1 papers
- NME7 (NME/NM23 family member 7): score 0.30; CTD; 1 papers
- POLR1D (RNA polymerase I and III subunit D): score 0.30; CTD; 1 papers
- SLC45A2 (solute carrier family 45 member 2): score 0.30; CTD; 1 papers
- MPC1 (mitochondrial pyruvate carrier 1): score 0.30; CTD; 1 papers
- CHCHD3 (coiled-coil-helix-coiled-coil-helix domain containing 3): score 0.30; CTD; 1 papers
- APPL2 (adaptor protein, phosphotyrosine interacting with PH domain and leucine zipper 2): score 0.30; CTD; 1 papers
- CCDC91 (coiled-coil domain containing 91): score 0.30; CTD; 1 papers
- PACS1 (phosphofurin acidic cluster sorting protein 1): score 0.30; CTD; 1 papers
- FRMD4A (FERM domain containing 4A): score 0.30; CTD; 1 papers
- WDR11 (WD repeat domain 11): score 0.30; CTD; 1 papers
- PARVA (parvin alpha): score 0.30; CTD; 1 papers
- MYO5C (myosin VC): score 0.30; CTD; 1 papers
- TENM2 (teneurin transmembrane protein 2): score 0.30; CTD; 1 papers
- GBA3 (glucosylceramidase beta 3 (gene/pseudogene)): score 0.30; CTD; 1 papers
- XYLT1 (xylosyltransferase 1): score 0.30; CTD; 1 papers
- CSMD1 (CUB and Sushi multiple domains 1): score 0.30; CTD; 1 papers
- CDCP1 (CUB domain containing protein 1): score 0.30; CTD; 1 papers
- PCDH15 (protocadherin related 15): score 0.30; CTD; 1 papers
- FAM184A (family with sequence similarity 184 member A): score 0.30; CTD; 1 papers
- ZNF385D (zinc finger protein 385D): score 0.30; CTD; 1 papers
- TTC21B (tetratricopeptide repeat domain 21B): score 0.30; CTD; 1 papers
- THSD4 (thrombospondin type 1 domain containing 4): score 0.30; CTD; 1 papers
- SEMA6D (semaphorin 6D): score 0.30; CTD; 1 papers
- CSRNP3 (cysteine and serine rich nuclear protein 3): score 0.30; CTD; 1 papers
- ZNF606 (zinc finger protein 606): score 0.30; CTD; 1 papers
- FHOD3 (formin homology 2 domain containing 3): score 0.30; CTD; 1 papers
- COLEC12 (collectin subfamily member 12): score 0.30; CTD; 1 papers
- LRMDA (leucine rich melanocyte differentiation associated): score 0.30; CTD; 1 papers
- RTL6 (retrotransposon Gag like 6): score 0.30; CTD; 1 papers
- HYCC1 (hyccin PI4KA lipid kinase complex subunit 1): score 0.30; CTD; 1 papers
- AGBL4 (AGBL carboxypeptidase 4): score 0.30; CTD; 1 papers
- ZNF804A (zinc finger protein 804A): score 0.30; CTD; 1 papers
- CADPS2 (calcium dependent secretion activator 2): score 0.30; CTD; 1 papers
- SLC2A13 (solute carrier family 2 member 13): score 0.30; CTD; 1 papers
- XKR4 (XK related 4): score 0.30; CTD; 1 papers
- CSMD3 (CUB and Sushi multiple domains 3): score 0.30; CTD; 1 papers
- ANO4 (anoctamin 4): score 0.30; CTD; 1 papers
- BPIFA2 (BPI fold containing family A member 2): score 0.30; CTD; 1 papers
- MACROD2 (mono-ADP ribosylhydrolase 2): score 0.30; CTD; 1 papers
- MPP7 (MAGUK p55 scaffold protein 7): score 0.30; CTD; 1 papers
- SPMIP5 (sperm microtubule inner protein 5): score 0.30; CTD; 1 papers
- LDLRAD3 (low density lipoprotein receptor class A domain containing 3): score 0.30; CTD; 1 papers
- OR51E1 (olfactory receptor family 51 subfamily E member 1): score 0.30; CTD; 1 papers
- C19orf18 (chromosome 19 open reading frame 18): score 0.30; CTD; 1 papers
- ZNF366 (zinc finger protein 366): score 0.30; CTD; 1 papers
- CERS6 (ceramide synthase 6): score 0.30; CTD; 1 papers
- HSPA12A (heat shock protein family A (Hsp70) member 12A): score 0.30; CTD; 1 papers
- TMPRSS7 (transmembrane serine protease 7): score 0.30; CTD; 1 papers
- C5orf63 (chromosome 5 open reading frame 63): score 0.30; CTD; 1 papers

Disease: Substance Dependence
UMLS: C0038580
